Organism: Caenorhabditis elegans
Source: WormEnrichr library Anatomic Associations WormBase 2018
Set type: genes associated with an anatomical structure

Genes (27):
- vab-8 (Kinesin-like protein vab-8)
- unc-47 (Vesicular GABA transporter)
- unc-17 (Vesicular acetylcholine transporter unc-17)
- unc-9 (Innexin;Innexin unc-9)
- hlh-16 (BHLH domain-containing protein)
- acr-15 (Acetylcholine receptor subunit alpha-type acr-15)
- ser-2 (G-protein coupled receptors family 1 profile domain-containing protein;Tyramine receptor Ser-2)
- unc-7 (Innexin;Innexin unc-7)
- ceh-17 (Homeobox protein ceh-17)
- ser-6 (G-protein coupled receptors family 1 profile domain-containing protein)
- lgc-58 (Ligand-Gated ion Channel)
- goa-1 (Guanine nucleotide-binding protein G(o) subunit alpha)
- sup-9 (Two pore potassium channel protein sup-9)
- syg-1 (Ig-like domain-containing protein;Synaptogenesis protein syg-1)
- unc-93 (Putative potassium channel regulatory protein unc-93)
- grk-2 (G protein-coupled receptor kinase 2)
- sro-1 (G-protein coupled receptors family 1 profile domain-containing protein)
- dop-3 (Dopamine receptor 3)
- ceh-24 (Homeobox protein ceh-24)
- dop-2 (Dopamine receptor 2)
- ser-3 (G-protein coupled receptors family 1 profile domain-containing protein)
- cho-1 (High-affinity choline transporter 1)
- cog-1 (Homeobox domain-containing protein)
- ace-4 (Carboxylic ester hydrolase)
- rig-6 (Contactin rig-6)
- lim-4 (LIM/homeobox protein lim-4)
- ace-3 (Carboxylic ester hydrolase)

Set: SIADR(WBbt:0004987)
